GO term: terminal web
Species: Caenorhabditis elegans
Database: Gene Ontology annotations
Description: An actin-rich cytoskeletal network located beneath the microvilli of the apical plasma membrane of polarized epithelial cells. In addition to actin filaments, the terminal web may contain actin-binding proteins, myosin motor proteins, and intermediate filaments. The terminal web can function as a contractile structure that influences the spatial distribution of microvilli as well as the development and morphogenesis of tissues containing polarized epithelial cells.
Identifier: GO:1990357
Parent terms: is a cortical actin cytoskeleton
Aspect: cellular component
Evidence codes: IDA direct assay

Genes annotated directly (3):
- unc-94 (Tropomodulin): located in, IDA PMID:24677443
- act-5 (Actin): located in, IDA PMID:21949650
- ifb-2 (Intermediate filament protein ifb-2): located in, IDA PMID:15063180; IDA PMID:21949650
